Organism: Xenopus tropicalis
Source: Alliance of Genome Resources disease annotations
Evidence codes: IEA electronic annotation

Associated genes (1):
- cdan1 (codanin 1): implicated via orthology, IEA based on CDAN1 (Hsa)

Disease: congenital dyserythropoietic anemia type Ia
A congenital dyserythropoietic anemia type I that has material basis in homozygous or compound heterozygous mutation in the CDAN1 gene on chromosome 15q15.2.
Identifier: DOID:0111398
Synonyms: ANEMIA, CONGENITAL DYSERYTHROPOIETIC, TYPE 1A; CDA Ia; CDAN1A; CDAN1-RELATED CONDITION; CDA type Ia
Parent terms: is a autosomal recessive disease; is a congenital dyserythropoietic anemia type I
